# abnormal outer ear development

Organism: Mus musculus
Source: Mouse Genome Informatics, Mammalian Phenotype annotations of single-gene genotypes

any anomaly in the development of any of the components of the auricles or external acoustic meatus

Genes whose perturbation gives this phenotype (1):
- Chrd (chordin): Chrd<tm1Emdr>/Chrd<tm1Emdr> PMID:10688202; Chrd<tm1Emdr>/Chrd<tm1Emdr> PMID:19247433

Identifier: MP:0014517
Parent terms: is a abnormal outer ear morphology; is a abnormal ear development
